Set: mmu-miR-361
Species: Mus musculus
Database: Enrichr library TargetScan microRNA 2017
Set type: predicted targets of a microRNA
Resource: http://www.targetscan.org/

Genes (1743):
Pthlh Npl Bmp3 Hnf4g Plod3 Ddx3x Rpa1 Fktn Arsb Wwtr1 Agps Fut9 Golph3l Mynn Magi3 Sirt1 Zeb2 Polr2m Tafa1 Fbxo33 Cdc50a Otud3 C17ORF78 Tkfc Erbin
Srsf7 Derl1 Armc10 Pik3ip1 Cadps2 Tex26 Nsd2 Pax9 Itgav Phldb3 Paqr3 Mtmr7 Zfp746 Arcn1 ZNF783 Mybl1 Traf5 Mctp2 Klhl28 Ranbp17 Nsl1 Hells Tnpo1 Mbnl2 Sap30bp
Tc2n Frmd3 Tmod2 Bhlhe41 Atf1 Fam216a Slc24a1 Nipa1 Sfxn3 Parm1 Zbtb9 Tet3 Polr1f Dicer1 Ccdc88a Elmo1 C6ORF120 Klf3 Hoxc8 Gli3 KIF4A Hsp90aa1 Rora Plekhg3 Tns1
Coa7 Ccdc3 Bclaf1 Shisa7 Brca1 Ndrg4 Mdga1 Samd12 Acadsb Akap5 Gnpda2 Hook3 Spink8 Wnt5b Pcdh9 Srsf2 Nhlrc2 Crbn Pi4k2a Socs6 Pdlim3 Snd1 Uqcrb Tmem185b Zfp46
Rfx7 Wdr64 MFSD4B Cldn18 Plk4 Zng1 Vamp4 Cyb5b Grik3 Pole3 Slc13a3 Rdh5 Zfp202 Tmsb15a Rnf8 Fech Tent5c Gab2 Ppm1e Pigz Foxd3 Patl1 Sanbr Ifi209 Srprb
Chd2 Muc15 Naaladl2 Cdhr1 Gigyf2 Fkbp4 Map4 Cpxcr1 CBWD3 Tmem184a Crebbp Actc1 Syt10 Nup153 Cmtm4 Zdhhc21 Chordc1 KIAA0895 Zbtb41 Fzd1 Tpd52 Hnrnpu Slc17a5 Mapt Hcar2
Slc1a3 Selenof Rwdd1 Rprm Zfp12 Ntm Oxsr1 Tex2 Dapk1 Wdr86 Slc31a2 Itgal Taok1 Limch1 Pdia3 Nrgn Mpp2 Kif20a Pdlim4 Son Pofut4 Churc1 Hbs1l Ptgfrn Foxo1
Dph6 Ciao2a Eid1 Tbl1xr1 Pof1b Vegfb Nckap1 Pag1 Lmx1a Paqr8 Afdn Cdk19 Npc1l1 Brd4 Trim13 Nedd9 Dek Acsl6 Dydc2 Mc1r Scara5 Frem2 Slc4a10 Pcdh19 Cmklr2
Prickle2 Csgalnact2 Sh3tc2 Syndig1l Bace1 Zfp704 Adra2a Rnf169 Gid4 C1QTNF8 Acap2 Cimap3 Samsn1 Slc39a14 Pde7b Ctif Tanc1 Rptn Fam117b Rb1cc1 Tfec Shc4 Prpf38b Rab27b C20ORF202
Zfyve16 Proser2 Kif21b Tbc1d30 Cry1 C5ORF64 Supt16 Slc47a2 Rgs18 Reep1 Selenoo Scaf8 SLCO1A2 Sipa1l2 Dnajc6 Mpped2 Fndc3b Btf3 Stoml3 Thsd4 TMEM189-UBE2V1 Timm44 Pafah1b1 Gab1 Tenm1
Mtg2 Zfp24 Nrxn1 Rnf145 Rims1 Tgfbr3 Rbm20 Dock1 KLLN Ctbp2 Ccdc169 Zfp740 Slc16a10 Zbtb5 KRTAP9-9 Tent2 Scml4 Dmtf1 Tox3 Col12a1 Ifnlr1 Itga2 Slc6a9 Cyb561d1 Ccn4
Ube2q2 Sec62 Fzd3 St8sia2 Zc2hc1a Klhl4 Sox2 Glcci1 Slc6a14 Psme3 Tagln2 Zbtb42 Eif4a2 Reln Tmprss11b Hs6st1 Rnf44 Rpl12 Dock4 Tmem263 Cdv3 Maf Rnf14 Sgtb Mthfd2l
Cdk6 Klf13 Reep3 AW554918 Amer1 Mib1 Eya2 Atxn1l Ccdc82 Epha7 Etv1 Akt3 Eea1 Ier5 Ccdc178 Xkr9 Rflnb Twist1 Rbfox2 Aadacl3 Msantd4 Cadm1 C7ORF31 Rcbtb1 Creb1
Rab2b Rab5b Incenp Thumpd1 Tfap2e Tex19.1 Il12a Upf2 Rint1 Sh3bp2 Septin11 Cyyr1 Tmem87a Tmem127 Kif5b Zdhhc3 Slco4c1 Pi4k2b Evi5 Gng2 Depdc1b Trim44 Cln8 Wdr72 Phtf2
Tyw5 Fndc5 Rab3gap1 Cfap97 Sdcbp Nr4a2 C16ORF45 Setbp1 IFNW1 Dscc1 Fras1 Myh9 Poc5 Plekhh2 Cse1l Plrg1 Pmpcb Golga1 Sntb2 Hycc2 Ubn1 Phlda1 Ect2 Faf2 Trim55
Rab11fip2 Atxn7 Brip1 Ucn2 Slc27a4 Cnot6l Naa40 Pth2r Dcaf10 Kcnj13 Scrn1 Slc39a9 Cacna1a Robo2 Trps1 Ppfibp2 Rnf213 Slc41a1 Tent4a Tpd52l1 Parp12 Sh3bgrl KRTAP9-4 Pak1 Fzd4
Kctd5 Abcb10 Slc2a2 Yipf5 Kit Osbpl6 Cdh1 Ankle2 Pla2g4d Zmym4 Ly86 Afap1 Exo5 Lad1 Klf9 Zc3h7b Wnt7a Iqce Larp4b Pex5 Igf1r Serbp1 Prkcb Hipk2 Nfasc
Lyrm4 Ptges2 Mtpn Fzd5 Fbxo4 Uaca Mthfs Gmfb Scai Jmy Slc10a1 Psip1 Cip2a Kdm7a Ubp1 Bpnt1 Foxe1 Marchf5 Cntnap2 Spock2 Appl1 Smad9 Enpp6 Dstn Nav1
Pds5a Ino80d Aplf Col4a1 Rspo2 Scrg1 Zup1 Dcun1d1 Exd2 Akap7 Sdk2 Stau2 Mxra7 Ocstamp Tgm1 Cntf Kcnj5 Tmem209 Prdm10 Tmem225 Fmnl3 Dsc1 Tfap2b C20ORF203 Ints7
Marchf1 Rnf41 Faxc Hipk1 Zfp804a Tmx1 Zxda Kdsr Tubgcp3 Asb11 Tmed5 Skp1 Gnptg Ubr5 Slc2a13 Rad23b Add3 Sohlh2 Srd5a3 Rhoa Ptprg Arr3 Plat Atxn3 Bdnf
Ccdc90b Dpf3 Panx2 Nufip2 Nuak1 Kcna1 C1ORF43 Wdr12 Kctd21 Sp1 Erc2 Pik3r1 C5ORF22 Mmp15 Pikfyve Qki Ptprt Stard3nl Cst9 Zdhhc2 Cadm2 Zbtb21 Pop5 HSFY1 Mtcl3
Plekho2 Sik2 Slc9a6 Cspp1 Pds5b Trmt1l Pcmtd1 Dmc1 Gpam Dbnl P2rx7 Ggact Pdk3 Pphln1 Mtfr1 Nisch Slco3a1 Ccser2 Tbc1d14 Tusc1 CXORF40A Zbtb10 Isoc1 Airim Iqsec1
Kbtbd6 Epb41l4b Ppp1cb Slc25a24 Pfkfb3 Zyg11b Plekhm3 Slc39a6 Cdk18 Plxna2 Stn1 Klf4 Kras Sorcs1 Atp1b4 Atp11a Antxr2 Tmem47 Grik2 Lysmd3 Wscd1 Gcnt4 Ntan1 KIAA0408 Syt6
Adgrf3 Oas1b Atpaf1 Fgf11 Tac1 Rassf8 Abca13 Map10 Ctnnd2 Rab8b Dennd3 Srsf1 Unc80 Cd53 Bccip Ipo11 Eda2r Ythdf1 Hpse2 Plekhg7-ps1 Actbl2 Igf2bp1 Rps6ka3 ST20-MTHFS Ppargc1a
Ube4a Katnip Adcyap1 Rag1 Zmat4 Ppara Tbx5 Hcfc2 Chrna4 Pbx1 Dag1 ZNF362 Ipo5 Slc12a5 Rnd2 Mgat5b Il6ra Casp8ap2 Ccng2 Cd244a Myl12a Spag9 Rbm14 CASC10 Gpcpd1
Rnf181 Ube2g1 Gp5 Dip2b Slc37a3 Slc35a5 Nkain2 C15ORF62 Tnn Pex7 Lgsn Mtrr Golga4 Ssr1 Dnajc3 Slc22a5 Sap18 Wnt7b Gria4 Dpp10 Mfap3l Gabpa Mccc2 Fam163a C15ORF39
Hsfy2 4833439L19Rik Ankfy1 Snap25 Pi15 Golph3 Nr2c1 Ubtd2 Dapk2 E2f3 Acyp2 Gucy1b1 Map1b Adcy2 Prdm2 Usp42 Fundc1 Ddx5 Tial1 Sod2 Idh3a Lat Tmem87b Nr3c1 Glp1r
Trim41 Foxk1 Minar1 Cfap210 Taf4b Fignl1 Lmo4 Tfdp2 Ralyl Nfia Hnf4a Gjb4 Entrep3 Mtx3 Prkca Atxn7l1 Nfkbiz Dsg1a Kbtbd7 Chic1 Efcab14 Cep135 Treml2 Dck Dnajb3
G6pc2 Jph1 Mob3c Igf2 Irf6 Slitrk1 Cdc42bpa Mapk10 Tor1aip2 Marcks Myo6 C8ORF82 A1cf Zbtb33 Clmn Entrep2 Plp1 C12ORF75 Itga3 Spata2 Lmbr1 CBWD6 Celf5 Wdr82 Raver2
Opn5 Atosb Fbxl4 Prelp Ahcyl2 KRTAP2-2 Lrp11 Nrp1 Ppp1r9a Pcdh11x Slc35c1 Pnpt1 Akt2 Ip6k1 Dock3 Flnb Abcc9 Fam20a Mmaa Purb Hhla1 Iqcg Kcnn3 Ptgfr Tmpo
Tmem156 Vezt Slc39a2 Gbe1 Kpna1 Mex3c Rab40b Calm3 C8ORF46 Pals1 Luzp1 Slc5a12 Oip5 Myt1l Ric8b Abca5 Adamts3 Sucla2 Vegfa Ftmt Capn9 Zfp655 Sort1 ZNF248 CBWD5
Slc5a3 Meox2 Map2 Pld1 Arhgef9 Adk Echdc2 Popdc1 Homez Thsd7a Spsb1 Exoc6 Slc7a1 Slc7a2 Lrrtm4 Mfap3 Mcm6 Tmem33 B3galt5 Anxa6 Elf5 Setdb2 Ctxn2 Slc19a2 Ago4 Fasl
Trib2 Nr1d2 C1qtnf6 Plekha7 Grhl1 Ndrg3 Apold1 Ppp1r17 Fgf2 Gprc5b Pdpr Col19a1 Macc1 Mylip Osmr Lipa Dnajc21 Triqk Dipk1a Zfx Xpr1 Bend3 Mex3a Tceal9 Ccdc117
Mcf2l Rps6ka6 Ppef2 Clock ZNF831 Oxgr1 Il17b Pappa2 Map1a Tcf12 Chl1 Mamld1 Pla2g4e Gm14569 Agmo Agpat5 Pou2f1 Popdc3 Neurl1b Rab31 Csdc2 Dcp1a St18 Pgm2l1 Sacm1l
mt-Tp Man1a2 Ddx21 Foxm1 B3galt6 Smc5 Or51e2 Vps33a Ppp4r1 Tnfrsf19 Mgat3 Ccdc14 Ugdh Znrf2 Nt5c1b C11ORF58 Clba1 Yap1 ZNF606 Gmnc Celf2 Ears2 Hcar1 Clhc1 DCAF16
Ddhd2 Pitpnm3 Col11a1 Tmem52b Morc4 Pcdh15 Limd2 Rilpl1 Tchh Vcl Ccdc50 Aff2 Entpd3 Rfk Retreg1 Zfp148 Mob1b Trim40 Arrb1 Dkk2 Gcsam Skap2 Syngr1 Ythdc1 Pakap
Slc24a2 Tomm40l Tab3 Fnip2 Tmem135 Tanc2 Opa1 Klf6 Susd2 Btbd7 Map3k2 Krt32 Ogt Dusp23 Gpm6a Tbc1d23 Zfp516 Nkx3-1 Xrcc4 Abce1 Rragb Cox15 Dennd1b Vsir Pck2
Aak1 Osbpl8 Susd5 Samtor C1ORF52 Ralgps1 Prdm4 Fstl4 Trim33 Zfp322a Nebl Wasf2 Slitrk4 Uhmk1 Cldn12 Grsf1 Slc7a14 Trpc6 Camkmt Spon1 Dstyk Zmat3 Armcx3 Stard13 Mxi1
Patz1 Dync1li2 Mga Kdm1b Shisal1 Eaf1 Zfp629 Dis3 Palb2 Fam180a Gdnf Ythdc2 Mcu Anapc13 Emcn Ankrd52 Bcl2l11 Arhgef12 Dyrk2 Cped1 Nufip1 Clec7a CBWD2 Ccdc89 Psd3
Mrpl17 Lats2 Peg3 Mycbp2 C5ORF63 Gnrhr Fcrla Pdcl Acvr2a Tlr7 Mycbp Smc1a Rad23a Kptn Myo1b Taf1 Maf1 Snx27 Lamc1 Bbx Cfap44 Csrnp3 Fbxo28 Synj2bp Tbc1d24
Hemk1 Xirp2 Mtmr10 C15ORF52 Riox2 Fam76b Itpkb Vma21 Zbtb38 Cpsf7 Ube2v1 Pde4b Il10 Far1 GBA3 Crebzf Nfat5 Exph5 C9ORF152 Map4k3 Cops7a Gabra1 Mtmr9 Kank1 Gatd3a
Ncam1 Syncrip Dnajb12 Acad11 Tent4b Fuca1 Zfpm2 Dennd2d Usp7 C2ORF72 Klhl7 Gabbr2 Igsf3 Ret Ptges3 Rngtt Crem Mylk3 Tcaim Wdfy1 G3bp1 Plcl1 Prkaa2 Ift20 Dbt
Reps2 Med13l Zkscan2 Rlim Snx13 Srgap2 Arl15 Lox Agfg2 Hibadh St6galnac3 Cpsf6 Shoc2 Pcsk5 Lpgat1 Calml4 Lgi2 Klhl5 Nampt Chst11 Rab10 Coxfa4 SPRR2A Camsap1 Gpc6
Cldn22 Prox1 Il17ra Tdrd5 Scaf11 Tnfrsf21 Tnfrsf11a Pld5 Tnks Nf1 Xk Rapgefl1 C14ORF119 Lrrfip1 Fbxw5 Ciao1 Runx2 Obi1 Klhl24 Cdc27 Plekha2 Cacnb4 Hfm1 Celf6 Yaf2
Nedd4l Cmpk2 Hmgn2 Tspan5 Hnmt Sdk1 Ccser1 Calcrl Mkln1 Kbtbd12 Septin2 Samd4b Tubgcp4 Nalcn Lpp Pnpla6 Mafg Trappc3l Lepr Adgrf2 Rassf6 Fgf12 Sstr2 Zcwpw1 Sgcd
Srcap Tspyl1 Kpna3 Slc16a7 Mmachc Alg10 Camk2d Arhgap42 Atat1 Nod2 Slc25a5 Slc7a11 Nudt11 Hic1 Col8a2 Sec14l3 Cdkl2 Sla2 C4ORF46 Dcun1d5 Ppm1a Mier1 Slamf8 Kcna2 Kpna4
Ptar1 C5ORF24 Bmpr2 Fkbp5 Mageb6-ps Sv2b CCDC169-SOHLH2 PBOV1 Elovl7 Fam20c Anxa4 Hint3 Arl13b Ube2n Usp53 Rab40c Zbtb18 Cycs Slc22a23 Papln Ccdc120 Cast Sik3 Tmem63a Ccdc43
TPD52L3 Sorl1 Nol7 Rbm44 Trpm3 BTN3A2 Vmp1 Bin3 Mre11a Cd93 Myot Cttnbp2 Zkscan3 Prtg Chrng Tril Odf2l Wdfy3 Synpr Bcat1 Rnf13 Bcas1 Fam222b Elovl2 Eda
Ptgdr Atxn2 Slc1a4 Acox1 Eif4e Auts2 Ercc4 Stk35 Ncapg ZFY Ywhab Tgoln2 Siral2 Frem1 Prepl Sh3pxd2a Cpox Prkar1a Gramd1c Ensa Trim68 Rab12 Tlcd4 Abtb3 Dapp1
Rusc2 Blmh Atg4d Fam135b Adamts2 Fbxo48 Bckdk Sptlc2 Gpr155 Srrm4 Strn Cep350 Rhobtb3 Zfp382 Nfib Rgs5 Fbxw11 Esr1 C12ORF50 Kif1b Agrn Pklr Lrrc8c Phka2 Fam171b
Wsb1 Fut8 Fbln1 Npat Minpp1 Tnfaip2 Ksr2 Abracl C18ORF54 Rbm15b Myocd Rcsd1 Sema3g Cramp1 Cald1 Abhd3 Pllp Skap1 Map3k1 Vti1a Papolb Ajap1 Ucma Fam120c Ube2w
Trim5 Taf5l Mras Dctn5 Slc4a8 Tram1l1 Jade1 Gne Msrb3 Cars1 Cul3 Mast4 Slc23a1 Piga Kcnc2 Stx17 Actg1 Tmem215 Ddx4 Slc35b4 Abra Parp11 Eno2 Rprd1b Zc3h6
Cap2 Mical3 Spata6l Phf20 Ubr2 Steap4 Grm5 Dctn6 Jkamp Amigo3 Stk38l Nudt16 Mims1 Qdpr Get1 Tet2 Dnaja2 Sel1l3 Spg7 Rbm27 Mreg Tmem216 Prmt6 Ppp6c Mapkapk3
Ppp2r2a Gphn Sfrp1 C20ORF194 Nras Rdx Eif5a2 Tmem45b Dusp2 Urb1 Myom1 Rab11fip4 Lnpk C11ORF52 Clcn4 Uck2 Prkab2 Mrfap1 Khdrbs2 Fem1c Acap3 Clec5a Map7d3 Atad2 Arl4c
Srek1 Hspa13 Cyp1b1 Pbld1 Zxdc Kpnb1 Hey1 Afg2b Papolg Dclk1 Mcur1 Krtap17-1 Zfp280d ZBED8 C1ORF21 Rnf150 Magea5 Fsd1l Myzap Lingo2 Dna2 Eci2 Pkhd1 Lmbrd2 Iscu
Grin2a Scn4b Cbfa2t2 Rock1 Kitl Spopl Micu3 Ola1 Acer2 Ttc19 Adamts5 Adamts1 Btf3l4 Akap11 DHRS12 Meioc Grip1 Zfp473 Dcdc5 Cnot6 Stau1 Maco1 Ky Usp12 Hs6st3 Mon2
Tbc1d8b Tll2 Serinc3 Mpc2 B3galnt2 Wfikkn2 Tor1aip1 Rad21 Jdp2 Gabrg2 Snrpa1 Ptpro Lin7c Adipor1 Slc17a6 ZNF566 Tusc3 Dclre1c Srsf6 Rmnd5a C7ORF49 Uba6 Skic3 Slc46a1 Vapb
C11ORF87 Kcnk5 Gfra1 Nr5a2 C10ORF71 Kif24 Smad4 Emx2 C9orf72 Frmd8 Reep6 Tceal8 Amot Tsc1 Stx7 Pde3b Mecp2 Mysm1 Sorbs2 C1qtnf1 Ankrd44 Itgb8 B4galt6 Zik1 Hmga2
Slc12a8 Plxna4 HCAR3 Ptger3 Cebpg Slc17a9 Asb14 Higd1a Tshz2 Ube2k Htr1d Cabp7 Mal2 Adcy3 Tmem37 Mcc Chodl Fbxl20 Lrrc32 Nedd1 Nfya Ccdc141 Sema3a Cbx7 Epha8
St6gal2 Pkp1 Tnfsf4 Syt1 Ldb3 Pmp2 C2ORF42 Sfxn5 KLRC4 Smad2 Zranb1 Ctcfl Etnppl Ralgapb Trim58 Mdfic Ube2l3 Lgr4 Lcorl Ccdc68 Bcorl1 Parp9 Rps6ka5 C17ORF49 Dcp2
Trip11 GAB4 Vax1 Pnkd Smim15 Agbl4 Erap1 Abi3bp Nln Nova1 Cblb Guf1 Ssh2 Slc7a6 Pex3 Nup37 Bsn Lrp1b Slc38a4 Cx3cr1 Ldlrap1 C21ORF62 Ptpn14 Sec61a2 Tmtc3
Msantd1 Ptgr2 Vsig10 Trp53rkb Pde4d Pias1 Vangl1 Rnf183 Als2cl Ikzf1 Tktl2 Ctsc Mindy2 Jmjd6 Acsl1 Rbmxl2 Zc3h12b Atp2b2 Slc4a7 C3ORF58 Kcnc4 Rab38 Lratd2 Cckbr Rhbdl2
Cnksr3 Larp4 Negr1 Cux1 PCDH11Y Tox Trmt2b Luc7l3 Naa25 Ulk2 Glt8d2 Med14 Lrrc19 Sowaha Arhgap20 Slc25a36 Rtp1 Nmnat2 Bmp2 Gpat4 Smcr8 Erg Polr3g Plekhb2 Myo10
St8sia3 Adipoq Ptgr3 Map2k4 Spata6 Kdg4 Il1r1 Tpx2 Fgf7 Btrc Eif4e3 Nfam1 Cds2 Epg5 Spire1 Phip Pgm3 Sfmbt2 Plag1 Utp23 Wipf1 Ipo9 Trmt9b Cpa3 Card6
Cd276 Rbm3 C1ORF226 Gad1 Cit Mef2d Mipol1 Fmo2 Bmpr1a Sptlc3 Rbm25 Sema5a Glipr1 Spin4 Cyp4x1 Ccer1 Ifit2 Asb15 Sec63 Tspyl5 Vezf1 Cc2d1b Prdm9 Cep85 Stoml1
Rs1 Pclo Arhgef28 Eif4ebp2 Adarb2 Gdap1 Gosr2 Gatad2b Agfg1 Sox6 Ttll6 C11ORF45 Vps26a Ufl1 Pdia6 Vps36 Slc43a1 Socs4 Trmt10b Tafa5 Ppfia2 Armc8 Cngb3 Samd5 Slc7a6os
Gorab She Slc30a10 Gpc5 Rnf180 N4bp2l2 Chrdl1 Esrrb Mtmr4 Ankrd12 Capn6 Otud4 Col4a6 Ice2 Rybp Zxdb Kif3b Gabrb3 Nhs Entpd7 Sema6d Moap1 Ero1b Hmgcr Slc4a4
C10ORF55 Creb5 TVP23C Itpripl2 Slc15a2 Rwdd4a Ngb Phlpp2 Snx18 Gda Rnasel Gns Tenm4 Cabs1 Tpp2 Atf7ip2 Riok2 Spry3 Wdr36 Kbtbd8 Hs2st1 Thap1 Rgmb Med19 Hnrnpa0
Mis18bp1 Etv4 Erbb4 Lrrc8b Pgr Sephs2 Mturn Hdac9 Slbp C16ORF58 Tjp2 Mcub Pdcd4 Nacc1 Bclaf3 Mageb4 Enah Uqcc2 Selenoi Pls1 Acvr1c Plekha6 Nefl Clec3a Lin28b
Tmem202 Plcxd3 Dnajc5 Psma5 Stum Ern1 Rimkla Neurod4 Rac1 B4galt4 Usp9x Prlr Gata6 Rps6kb1 Ppp3ca Ccdc6
